Cell type: T cells, Gastrocnemius muscle
Species: Mus musculus
Database: singleCellBase
Papers: Neutrophils promote tumor resistance to radiation therapy
Tissue: Gastrocnemius muscle

Markers, PMID 31462499 (3):
Nkg7, Ms4a4b, Gzma
